PMC3470785-NIHMS377161-supplement-12.pdf-696-ZBTB10 ZBTB10
Homo sapiens, Enrichr library Rummagene transcription factors

Study: PMC3470785
Set type: gene sets mined from supplementary tables of open-access papers
Resource: https://rummagene.com/

Genes (18):
ARHGEF26, CADPS, CXXC5, GGNBP2, HABP4, KIAA0825, LRRC74A, MOV10, MYH7B, NYAP2, PLEKHA8, PLEKHA8P1, PPM1H, REXO1, SBF2, SERTAD4, UGGT2, ZBTB21
